# Corneal Epithelial Progenitor cell:Embryonic Stem Cell

Organism: Homo sapiens
Source: Enrichr library CellMarker Augmented 2021
Set type: marker genes of a cell type
Resource: http://biocc.hrbmu.edu.cn/CellMarker/

Genes (94):
- ABCG2 (ATP binding cassette subfamily G member 2 (JR blood group))
- ABCG8 (ATP binding cassette subfamily G member 8)
- ADGRG6 (adhesion G protein-coupled receptor G6)
- APOC1 (apolipoprotein C1)
- ARHGAP42 (Rho GTPase activating protein 42)
- ATP1B1 (ATPase Na+/K+ transporting subunit beta 1)
- C11orf86 (chromosome 11 open reading frame 86)
- C1orf115 (chromosome 1 open reading frame 115)
- C2orf72 (chromosome 2 open reading frame 72)
- CAMK2N1 (calcium/calmodulin dependent protein kinase II inhibitor 1)
- CAV1 (caveolin 1)
- CCDC68 (coiled-coil domain containing 68)
- CDC42BPA (CDC42 binding protein kinase alpha)
- COBL (cordon-bleu WH2 repeat protein)
- CRIM1 (cysteine rich transmembrane BMP regulator 1)
- CTSL (cathepsin L)
- DDAH1 (dimethylarginine dimethylaminohydrolase 1)
- DLC1 (DLC1 Rho GTPase activating protein)
- DOCK1 (dedicator of cytokinesis 1)
- DSP (desmoplakin)
- EFNA1 (ephrin A1)
- EGFR (epidermal growth factor receptor)
- ENPEP (glutamyl aminopeptidase)
- EPAS1 (endothelial PAS domain protein 1)
- EPB41L1 (erythrocyte membrane protein band 4.1 like 1)
- EPB41L4B (erythrocyte membrane protein band 4.1 like 4B)
- ERRFI1 (ERBB receptor feedback inhibitor 1)
- EXOC6B (exocyst complex component 6B)
- FABP1 (fatty acid binding protein 1)
- GCLC (glutamate-cysteine ligase catalytic subunit)
- GIPC2 (GIPC PDZ domain containing family member 2)
- GLP2R (glucagon like peptide 2 receptor)
- GNG12 (G protein subunit gamma 12)
- GOLT1A (golgi transport 1A)
- GPR37 (G protein-coupled receptor 37)
- HSPB8 (heat shock protein family B (small) member 8)
- ITGB5 (integrin subunit beta 5)
- KITLG (KIT ligand)
- KRT18 (keratin 18)
- LGR4 (leucine rich repeat containing G protein-coupled receptor 4)
- LIFR (LIF receptor subunit alpha)
- MAOA (monoamine oxidase A)
- MAP7 (microtubule associated protein 7)
- MATN2 (matrilin 2)
- MET (MET proto-oncogene, receptor tyrosine kinase)
- MTUS1 (microtubule associated scaffold protein 1)
- MYO1B (myosin IB)
- NAT2 (N-acetyltransferase 2)
- NCEH1 (neutral cholesterol ester hydrolase 1)
- NECTIN3 (nectin cell adhesion molecule 3)
- NGEF (neuronal guanine nucleotide exchange factor)
- NR1H4 (nuclear receptor subfamily 1 group H member 4)
- NTN4 (netrin 4)
- OTC (ornithine transcarbamylase)
- PAPSS2 (3'-phosphoadenosine 5'-phosphosulfate synthase 2)
- PC (pyruvate carboxylase)
- PLEK2 (pleckstrin 2)
- PLOD2 (procollagen-lysine,2-oxoglutarate 5-dioxygenase 2)
- PLPP3 (phospholipid phosphatase 3)
- PLSCR4 (phospholipid scramblase 4)
- PMP22 (peripheral myelin protein 22)
- PON2 (paraoxonase 2)
- PPARG (peroxisome proliferator activated receptor gamma)
- PPIC (peptidylprolyl isomerase C)
- PRRG1 (proline rich and Gla domain 1)
- PTGR1 (prostaglandin reductase 1)
- PTPRK (protein tyrosine phosphatase receptor type K)
- RAP1GAP (RAP1 GTPase activating protein)
- RAPH1 (Ras association (RalGDS/AF-6) and pleckstrin homology domains 1)
- RBP4 (retinol binding protein 4)
- RNF128 (ring finger protein 128)
- S100A16 (S100 calcium binding protein A16)
- SDC4 (syndecan 4)
- SH2D4A (SH2 domain containing 4A)
- SH3D19 (SH3 domain containing 19)
- SLC22A3 (solute carrier family 22 member 3)
- SLC2A2 (solute carrier family 2 member 2)
- SLC44A3 (solute carrier family 44 member 3)
- SLC51B (SLC51 subunit beta)
- SLC7A2 (solute carrier family 7 member 2)
- SMLR1 (small leucine rich protein 1)
- SOWAHA (sosondowah ankyrin repeat domain family member A)
- THRB (thyroid hormone receptor beta)
- TIMP3 (TIMP metallopeptidase inhibitor 3)
- TJP1 (tight junction protein 1)
- TM4SF1 (transmembrane 4 L six family member 1)
- TM4SF18 (transmembrane 4 L six family member 18)
- TM4SF5 (transmembrane 4 L six family member 5)
- TMEM37 (transmembrane protein 37)
- TMEM82 (transmembrane protein 82)
- USH1C (USH1 protein network component harmonin)
- WASL (WASP like actin nucleation promoting factor)
- YAP1 (Yes1 associated transcriptional regulator)
- ZNF488 (zinc finger protein 488)
